Organism: Danio rerio
Source: Alliance of Genome Resources disease annotations
Evidence codes: IEA electronic annotation

Associated genes (3):
- lmbr1 (limb development membrane protein 1): implicated via orthology, IEA based on LMBR1 (Hsa)
- shhb (sonic hedgehog signaling molecule b): implicated via orthology, IEA based on SHH (Hsa)
- shha (sonic hedgehog signaling molecule a): implicated via orthology, IEA based on SHH (Hsa)

Disease: syndactyly type 4
A syndactyly characterized by complete bilateral syndactyly involving all digits 1 to 5 that has material basis in heterozygous mutation of a SHH regulatory element in intron 5 of the LMBR1 gene on chromosome 7q36.3.
Identifier: DOID:0111818
Synonyms: Haas type polysyndactyly; Haas type syndactyly; SD4; SDTY4; syndactyly type IV
Parent terms: is a autosomal dominant disease; is a syndactyly; is a polydactyly
